# Insensitivity to pain congenital with anhidrosis

Organism: Homo sapiens
Source: Enrichr library Rare Diseases AutoRIF Gene Lists
Set type: genes associated with a disease
Resource: https://amp.pharm.mssm.edu/geneshot/

Genes (30):
ABR ADA BCL2L1 BCL2L11 BDNF CAST CCT5 CD5 DMD ELP1 GDNF INS ITCH LIFR MARCO NAV1 NDN NGF NGFR NTRK1 PKLR REN RET SCN9A SPR
SPTLC1 SRI TPM3 TRPV1 WNK1
